Category: Signaling: calcium: EF hand
Species: Caenorhabditis elegans
Database: WormCat

Genes (11):
C29E4.14, efhd-1, chpf-2, ncs-3, nucb-1, itsn-1, efhc-1, ncs-1, T03F1.11, chpf-1, ncs-2
